negative regulation of double-strand break repair via nonhomologous end joining
Danio rerio, Gene Ontology annotations

Any process that stops, prevents or reduces the frequency, rate or extent of double-strand break repair via nonhomologous end joining.

Identifier: GO:2001033
Synonyms: negative regulation of NHEJ
Parent terms: is a negative regulation of double-strand break repair; is a regulation of double-strand break repair via nonhomologous end joining
Regulates: negatively regulates double-strand break repair via nonhomologous end joining
Aspect: biological process
Evidence codes: IEA electronic annotation

Genes annotated directly (1):
- si:ch211-127m7.2 (si:ch211-127m7.2): involved in, IEA
